chaperone-mediated protein complex assembly
Danio rerio, Gene Ontology annotations

The aggregation, arrangement and bonding together of a set of components to form a protein complex, mediated by chaperone molecules that do not form part of the finished complex.

Identifier: GO:0051131
Synonyms: cellular chaperone-mediated protein complex assembly; protein complex assembly, multichaperone pathway
Parent terms: is a protein-containing complex assembly
Aspect: biological process
Evidence codes: IBA biological aspect of ancestor; IEA electronic annotation; ISS sequence or structural similarity

Genes annotated directly (10):
- bbs10 (Bardet-Biedl syndrome 10): involved in, IEA; IBA
- bbs12 (Bardet-Biedl syndrome 12): involved in, IEA; IBA
- lonp1 (lon peptidase 1, mitochondrial): involved in, IEA
- mkks (MKKS centrosomal shuttling protein): involved in, IBA
- pet100 (PET100 cytochrome c oxidase chaperone): involved in, IBA
- psmg1 (proteasome (prosome, macropain) assembly chaperone 1): involved in, ISS (has output proteasome core complex); IBA
- psmg2 (proteasome (prosome, macropain) assembly chaperone 2): involved in, ISS (has output proteasome core complex)
- ptges3l (prostaglandin E synthase 3 like): involved in, IBA
- rhbdf1a (rhomboid 5 homolog 1a (Drosophila)): involved in, ISS
- tmem35a (transmembrane protein 35A): involved in, ISS; IBA
